# Stomach Ulcer

Organism: Homo sapiens
Source: Harmonizome dataset HuGE Navigator Gene-Phenotype Associations
Set type: phenotype
Association: gene-phenotype associations by automated GWAS curation
Measurement: genetic association by text-mining

Genes (41):
- MMP9 (matrix metallopeptidase 9)
- MMP1 (matrix metallopeptidase 1)
- PTGS1 (prostaglandin-endoperoxide synthase 1)
- SERPINE1 (serpin family E member 1)
- VEGFA (vascular endothelial growth factor A)
- ITGAX (integrin subunit alpha X)
- CXCL8 (C-X-C motif chemokine ligand 8)
- LTA (lymphotoxin alpha)
- IL10 (interleukin 10)
- ACE (angiotensin I converting enzyme)
- MMP3 (matrix metallopeptidase 3)
- CYP2C19 (cytochrome P450 family 2 subfamily C member 19)
- GSTT1 (glutathione S-transferase theta 1)
- GSTM1 (glutathione S-transferase mu 1)
- CCL2 (C-C motif chemokine ligand 2)
- IL17A (interleukin 17A)
- ABO (ABO, alpha 1-3-N-acetylgalactosaminyltransferase and alpha 1-3-galactosyltransferase)
- CMA1 (chymase 1)
- PLAT (plasminogen activator, tissue type)
- IL1RN (interleukin 1 receptor antagonist)
- TNF (tumor necrosis factor)
- HSPA1B (heat shock protein family A (Hsp70) member 1B)
- IL2 (interleukin 2)
- HLA-DQA1 (major histocompatibility complex, class II, DQ alpha 1)
- GSTP1 (glutathione S-transferase pi 1)
- XRCC1 (X-ray repair cross complementing 1)
- ITGAL (integrin subunit alpha L)
- IL1B (interleukin 1 beta)
- MMP7 (matrix metallopeptidase 7)
- IL6 (interleukin 6)
- ABCB1 (ATP binding cassette subfamily B member 1)
- FUT3 (fucosyltransferase 3 (Lewis blood group))
- PGC (progastricsin)
- CYP2C9 (cytochrome P450 family 2 subfamily C member 9)
- IL18 (interleukin 18)
- TGFB1 (transforming growth factor beta 1)
- IL17F (interleukin 17F)
- HNMT (histamine N-methyltransferase)
- PSCA (prostate stem cell antigen)
- TP53 (tumor protein p53)
- ITGAM (integrin subunit alpha M)
